# extracellular exosome

Organism: Macaca mulatta
Source: Gene Ontology annotations
Aspect: cellular component
Evidence codes: IBA biological aspect of ancestor; IEA electronic annotation; ISS sequence or structural similarity

A vesicle that is released into the extracellular region by fusion of the limiting endosomal membrane of a multivesicular body with the plasma membrane. Extracellular exosomes, also simply called exosomes, have a diameter of about 40-100 nm.

Genes annotated directly (2):
- APOE (apolipoprotein E): located in, IEA; ISS
- GPRC5B (G protein-coupled receptor class C group 5 member B): is active in, IBA | located in, IEA

Genes annotated directly: located in, IEA (75):
SERPINE1 CUBN LAMP2 NAGLU CD86 ATG9A RAB5B CD81 PLAA SLC9A3 HNRNPA2B1 ALB CLIC1 SLC26A4 SLC12A1 IL1B PDCD6IP SDC1 SCNN1G SORD FN1 SLC2A4 CA4 SCNN1A TSG101
AQP2 H2BC10 H2AC6 PROM1 SCNN1B ACTG1 TFRC CD63 MYOC HSPA8 ADAM15 GARS1 EPCIP VASN BHMT2 PODXL ICAM1 NSUN2 XPNPEP2 SRI ITGA2B RAP2B FASLG CD274 PKHD1
QSOX1 AOC1 SLC12A3 RAB4A ALDOA CD9 BAG6 TMEM98 PMEL SDCBP AGO2 ABCB6 ACE RAB11A ANXA1 HSPA4 SNX18 PKD1 ANXA2 DICER1 EGF PKD2 LOC100425407 ANPEP AHNAK

Genes annotated directly: is active in, IBA (4):
- CD47 (CD47 molecule)
- GPRC5A (G protein-coupled receptor class C group 5 member A)
- GPRC5C (G protein-coupled receptor class C group 5 member C)
- GPRC5D (G protein-coupled receptor class C group 5 member D)

Identifier: GO:0070062
Synonyms: exosome; extracellular vesicular exosome
Parent terms: is a extracellular vesicle
